Organism: Xenopus laevis
Source: Gene Ontology annotations
Aspect: biological process
Evidence codes: IEA electronic annotation

Genes annotated directly (1):
- slc19a1.L (solute carrier family 19 (folate transporter), member 1 L homeolog): acts upstream of or within, IEA

GO term: folic acid transport
The directed movement of folic acid (pteroylglutamic acid) into, out of or within a cell, or between cells, by means of some agent such as a transporter or pore. Folic acid is widely distributed as a member of the vitamin B complex and is essential for the synthesis of purine and pyrimidines.
Identifier: GO:0015884
Synonyms: folate transport; vitamin B9 transport; vitamin M transport
Parent terms: is a dicarboxylic acid transport; is a vitamin transport; is a modified amino acid transport
Child terms with annotated genes: folate transmembrane transport (1)
